# L-phenylalanine catabolic process (GO:0006559)

Organism: Mus musculus
Source: miEAA, GO Annotations indirect mature

microRNAs (1):
mmu-miR-590-3p
